Organism: Canis lupus familiaris
Source: Gene Ontology annotations
Aspect: biological process
Evidence codes: IEA electronic annotation; ISS sequence or structural similarity

Genes annotated directly (4):
- DDR2 (discoidin domain receptor tyrosine kinase 2): involved in, IEA
- IL6 (interleukin 6): involved in, IEA
- PDPN (podoplanin): involved in, ISS
- TGFB2 (transforming growth factor beta 2): involved in, IEA

GO term: positive regulation of extracellular matrix disassembly
Any process that increases the rate, frequency or extent of extracellular matrix disassembly. Extracellular matrix disassembly is a process that results in the breakdown of the extracellular matrix.
Identifier: GO:0090091
Parent terms: is a regulation of extracellular matrix disassembly; is a positive regulation of extracellular matrix organization
Regulates: positively regulates extracellular matrix disassembly
